# PMC7481617 F1

Organism: Homo sapiens
Source: Enrichr library PFOCR Pathways 2023
Set type: genes read from a pathway figure of a published paper
Resource: https://pfocr.wikipathways.org/

Genes (11):
FOS PGR GRB7 FOXC1 CXXC5 AREG EGFR MYC EGF JUN MIA

Study: PMC7481617
